Factor: ZIC5 (Zic family zinc finger 5) (part 4 of 4)
Species: Homo sapiens
Database: GTRD 20.06
Method: at least one ChIP-seq meta-cluster of the factor in the promoter, -1000 to +100 bp from the transcription start site

Bound genes, continued:
RAD23A, RAD50, RAD51, RAD51C, RAD51D, RAD52, RAD54L, RAD9A, RADX, RAE1, RAET1L, RAF1, RAG1, RAG2, RAI1, RAI14, RALB, RALGAPB, RALGDS, RALY, RAMP1, RAN, RANBP1, RANBP10, RANBP17,
RANBP2, RANBP3, RANBP3-DT, RANBP6, RANBP9, RANGAP1, RANGRF, RAP1B, RAP1GAP, RAP1GDS1, RAP2A, RAP2B, RAP2C-AS1, RAPGEF1, RAPGEF2, RAPGEF3, RAPGEF5, RAPGEF6, RAPGEFL1, RAPH1, RARA, RARG, RARS1, RARS2, RASA2,
RASA3, RASA4, RASAL1, RASD1, RASD2, RASGEF1A, RASGEF1B, RASGEF1C, RASGRP1, RASGRP2, RASIP1, RASL11A, RASL11B, RASL12, RASSF1, RASSF1-AS1, RASSF3, RASSF4, RASSF5, RASSF6, RASSF8, RASSF8-AS1, RAVER1, RAVER2, RB1,
RB1-DT, RBAK, RBAK-RBAKDN, RBBP4, RBBP5, RBBP6, RBBP8, RBBP8NL, RBBP9, RBCK1, RBFA, RBFOX2, RBFOX3, RBIS, RBKS, RBM12B, RBM12B-DT, RBM14, RBM14-RBM4, RBM15, RBM15-AS1, RBM15B, RBM17, RBM18, RBM19,
RBM20, RBM22, RBM27, RBM27-POU4F3, RBM28, RBM38, RBM39, RBM42, RBM45, RBM47, RBM48, RBM4B, RBM5, RBM6, RBM7, RBM8A, RBMS1, RBMX2, RBP7, RBPJ, RBPJL, RBPMS, RBPMS-AS1, RBPMS2, RBSN,
RBX1, RC3H1, RC3H1-DT, RCAN1, RCAN3, RCBTB1, RCBTB2, RCC1, RCC2-AS1, RCCD1, RCE1, RCL1, RCN2, RCN3, RCOR1, RCOR2, RCOR3, RDH10, RDH10-AS1, RDH12, RDH13, RDH14, RDX, RECQL4, RECQL5,
REEP1, REEP2, REEP5, REEP6, REL, REL-DT, RELCH, RELL2, RELT, REPIN1, RER1, RERE, RERG, RESF1, REST, RET, RETREG1, RETREG2, RETREG3, RETSAT, REV1, REV3L, REX1BD, REXO1, REXO2,
REXO4, REXO5, RF02164, RFC1, RFC2, RFC5, RFESD, RFFL, RFK, RFNG, RFT1, RFTN1, RFWD3, RFX1, RFX2, RFX3, RFX7, RFXANK, RFXAP, RGL1, RGL2, RGL3, RGMA, RGMB, RGMB-AS1,
RGPD8, RGS10, RGS12, RGS14, RGS17, RGS19, RGS2, RGS5, RGS6, RGS9, RGS9BP, RHBDD1, RHBDD2, RHBDD3, RHBDF1, RHBDF2, RHBDL3, RHBG, RHCE, RHEB, RHEBL1, RHNO1, RHOA, RHOB, RHOBTB1,
RHOBTB2, RHOBTB2-AS1, RHOBTB3, RHOC, RHOD, RHOF, RHOG, RHOQ, RHOT1, RHOT2, RHPN1, RHPN1-AS1, RHPN2, RIBC1, RIC8A, RIC8B, RICTOR, RIDA, RIF1, RILP, RILPL1, RIMS2, RIMS3, RIN1, RIN3,
RING1, RINL, RIOX2, RIPK1, RIPOR1, RITA1, RLF, RMC1, RMDN1, RMDN2, RMND5A, RMND5B, RMP24, RMP24P1, RMP64, RMRP, RN7SK, RN7SKP114, RN7SKP140, RN7SKP175, RN7SKP235, RN7SKP92, RN7SL160P, RN7SL178P, RN7SL443P,
RN7SL454P, RN7SL521P, RN7SL525P, RN7SL635P, RN7SL657P, RN7SL688P, RN7SL736P, RN7SL784P, RN7SL82P, RN7SL832P, RNA5-8SP5, RNA5SP146, RNA5SP155, RNA5SP185, RNA5SP408, RNA5SP409, RNA5SP414, RNA5SP416, RNA5SP417, RNA5SP496, RNA5SP532, RNASE4, RNASEH1, RNASEH1-DT, RNASEH2A,
RNASEH2B, RNASEK, RNASEK-C17orf49, RNASEL, RNASET2, RND2, RND3, RNF10, RNF103-CHMP3, RNF11, RNF114, RNF115, RNF121, RNF123, RNF126, RNF130, RNF135, RNF138, RNF139-DT, RNF14, RNF141, RNF144A, RNF144B, RNF145, RNF146,
RNF149, RNF152, RNF157, RNF157-AS1, RNF166, RNF167, RNF168, RNF170, RNF181, RNF185, RNF187, RNF19A, RNF19B, RNF2, RNF207, RNF208, RNF212, RNF213, RNF213-AS1, RNF214, RNF215, RNF216P1, RNF217, RNF220, RNF224,
RNF225, RNF24, RNF31, RNF34, RNF38, RNF39, RNF4, RNF40, RNF43, RNF44, RNF6, RNFT1, RNFT1-DT, RNFT2, RNH1, RNMT, RNPEP, RNPEPL1, RNPS1, RNU1-5P, RNU12, RNU2-37P, RNU2-63P, RNU4-67P, RNU4-84P,
RNU4ATAC, RNU4ATAC2P, RNU5A-7P, RNU5E-6P, RNU6-1045P, RNU6-1310P, RNU6-2, RNU6-362P, RNU6-826P, RNU6-859P, RNU6-9, RNU6-925P, RNU6-92P, RNU6-951P, RNU6-993P, RNU6ATAC, RNU6ATAC11P, RNU7-27P, RNVU1-2, RNVU1-34, RNVU1-4, RNY1, RNY3, RNY4P10, RO60,
ROBO3, ROCK1, ROCK2, ROGDI, ROM1, ROMO1, ROPN1L, ROR2, RORC, ROSSALIND, RP9, RPA1, RPAP2, RPAP3, RPGR, RPGRIP1L, RPH3AL, RPIA, RPL10A, RPL11, RPL12P49, RPL13P5, RPL14, RPL15, RPL17,
RPL17-C18orf32, RPL18, RPL18A, RPL18AP8, RPL19, RPL21P122, RPL22, RPL22L1, RPL23AP5, RPL23AP7, RPL23AP79, RPL23AP8, RPL23AP82, RPL23AP89, RPL26, RPL26L1, RPL26L1-AS1, RPL26P8, RPL27, RPL27A, RPL30, RPL30P9, RPL32P18, RPL34, RPL34-DT,
RPL35, RPL36, RPL36A, RPL36A-HNRNPH2, RPL37A, RPL37A-DT, RPL39, RPL5, RPL6, RPL7, RPL7A, RPL7L1, RPL7P12, RPL7P3, RPL8, RPL9, RPLP0, RPLP2, RPN1, RPP30, RPP38, RPP38-DT, RPP40, RPPH1, RPRD2,
RPRM, RPRML, RPS10, RPS10-NUDT3, RPS11, RPS12, RPS13, RPS14, RPS15A, RPS17, RPS19, RPS19BP1, RPS2, RPS20, RPS21, RPS23, RPS27L, RPS28, RPS29, RPS2P46, RPS3A, RPS4XP16, RPS5, RPS6KA1, RPS6KA2,
RPS6KA4, RPS6KA5, RPS6KB1, RPS6KB2, RPS6KC1, RPS7, RPSAP31, RPTOR, RPUSD3, RRAD, RRAGA, RRAGC-DT, RRAGD, RRAS, RRBP1, RREB1, RRM1, RRM2, RRM2B, RRN3P3, RRP1, RRP12, RRP7A, RRP7BP, RRP8,
RSAD1, RSBN1L, RSPH1, RSPH1-DT, RSPH14, RSPH3, RSRC1, RSRC2, RSRP1, RSU1, RTBDN, RTBDN-AS1, RTCA, RTEL1, RTEL1-TNFRSF6B, RTF1, RTF2, RTKN, RTKN2, RTL5, RTL6, RTL8A, RTN2, RTN3, RTN4,
RTN4R, RTN4RL1, RTN4RL2, RTTN, RUBCN, RUFY1, RUFY2, RUNDC1, RUNX2, RUNX3, RUSC1, RUSC1-AS1, RUSC2, RUSF1, RUSF1-DT, RUVBL1, RUVBL1-AS1, RUVBL2, RWDD3-DT, RWDD4, RXRA, RXRB, RXYLT1, RYK, S100A1,
S100A10, S100A13, S100A14, S100A16, S100A2, S100A3, S100A4, S100A5, S100A6, S100PBP, S1PR5, SAAL1, SACK1A, SACK1D, SACK1E, SACK1F, SACK1H, SACM1L, SACS, SAE1, SAFB, SAFB2, SAMD10, SAMD11, SAMD13,
SAMD14, SAMD15, SAMD3, SAMD4A, SAMD5, SAMD8, SAMHD1, SAMM50, SANBR, SAP130, SAP18, SAP25, SAP30, SAP30-DT, SAP30BP, SAP30L, SAP30L-AS1, SAR1B, SARAF, SARM1, SARS1, SARS2, SAT1, SAT1-DT, SAT2,
SATB1, SATB2, SATB2-AS1, SAV1, SAXO1, SAXO2, SAXO3, SAXO5, SAXO6, SAYSD1, SBF1, SBF2, SBK1, SBNO1, SBNO1-AS1, SBNO2, SCAANT1, SCAF1, SCAF8, SCAI, SCAMP1-AS1, SCAMP2, SCAMP4, SCAMP5, SCAND1,
SCAP, SCARA3, SCARA5, SCARB1, SCARB2, SCARF2, SCARNA13, SCARNA16, SCARNA2, SCAT1, SCD, SCD5, SCFD2-AS1, SCGB1D2, SCIRT, SCLT1, SCLY, SCMH1, SCMH1-DT, SCML2, SCN1B, SCN3B, SCN4A, SCN4B, SCN5A,
SCN8A, SCN9A, SCNN1A, SCNN1G, SCO1, SCO2, SCP2, SCRIB, SCRN2, SCRN3, SCRT1, SCTR-AS1, SCUBE1-AS1, SCUBE2, SCX, SCYL2, SDAD1P1, SDC1, SDC3, SDC4, SDCCAG8, SDE2, SDF2L1, SDF4, SDHA,
SDHAF2, SDHAF3, SDHAF4, SDHAP1, SDHAP2, SDHAP3, SDHB, SDHC, SDK1, SDR16C5, SDR42E1, SDS, SDSL, SEC11A, SEC11C, SEC13, SEC14L1, SEC14L2, SEC14L4, SEC14L5, SEC16A, SEC1P, SEC22B, SEC22C, SEC23A-AS1,
SEC23B, SEC24B, SEC24B-AS1, SEC31A, SEC61A2, SEC61B, SEC61G-DT, SEC62, SEC63, SECISBP2L, SEH1L, SEL1L3, SELENOH, SELENOI, SELENOM, SELENON, SELENOOLP, SELENOS, SELENOW, SELL, SEMA3B, SEMA3C, SEMA3D, SEMA3F, SEMA3G,
SEMA4B, SEMA4C, SEMA4D, SEMA4F, SEMA4G, SEMA5B, SEMA6A, SEMA6B, SEMA6C, SEMA7A, SENP1, SENP2, SENP3, SENP8, SEPHS1, SEPTIN1, SEPTIN10, SEPTIN11, SEPTIN2, SEPTIN3, SEPTIN4, SEPTIN5, SEPTIN7, SEPTIN7-DT, SEPTIN7P13,
SEPTIN7P2, SEPTIN7P9, SEPTIN8, SEPTIN9, SEPTIN9-DT, SERBP1, SERF2, SERGEF, SERINC2, SERP1, SERPINB1, SERPINB6, SERPINB8, SERPINB9, SERPINE2, SERPINH1, SERTAD2, SERTAD3, SERTAD3-AS1, SESN1, SESN2, SESTD1, SET, SETD1B, SETD2,
SETD4, SETD5, SETD6, SETD9, SETDB1, SETDB2, SETMAR, SEZ6, SEZ6L2, SF1, SF3A1, SF3A2, SF3A3, SF3B2, SF3B3, SF3B4, SF3B6, SFI1, SFMBT1, SFN, SFR1, SFT2D1, SFT2D2, SFTPC, SFXN3,
SFXN5, SGCA, SGCB, SGK1, SGK3, SGMS2, SGO1, SGO2, SGPP1, SGPP2, SGSH, SGSM1, SGSM2, SGSM3, SGTA, SH2B1, SH2B3, SH2D2A, SH2D3A, SH2D3C, SH2D5, SH2D6, SH3BGRL3, SH3BP1, SH3BP2,
SH3BP4, SH3BP5, SH3BP5L, SH3GL3, SH3GLB1, SH3PXD2B, SH3RF1, SH3RF2, SH3TC1, SHANK1, SHANK2, SHARPIN, SHB, SHBG, SHC1, SHC4, SHCBP1, SHD, SHE, SHF, SHFL, SHISA4, SHISA5, SHISA8, SHISAL1,
SHKBP1, SHLD2, SHMT1, SHMT2, SHOC2, SHOX2, SHPK, SHPRH, SHQ1, SHROOM2, SHROOM3, SHTN1, SIAH1, SIAH2, SIDT2, SIGIRR, SIGMAR1, SIK2, SIK3, SIKE1, SIL1, SIM2, SIN3A, SIN3B, SINHCAF,
SIPA1, SIPA1L1, SIRAL2, SIRPA, SIRT1, SIRT2, SIRT3, SIRT5, SIRT6, SIRT7, SIVA1, SIX1, SIX2, SIX4, SIX5, SKA1, SKA3, SKIC3, SKIDA1, SKIL, SKP1, SKP2, SLA, SLAMF8, SLBP,
SLC10A3, SLC11A2, SLC12A2, SLC12A2-DT, SLC12A4, SLC12A5, SLC12A5-AS1, SLC12A6, SLC12A9, SLC13A4, SLC14A1, SLC15A4, SLC16A1, SLC16A10, SLC16A13, SLC16A2, SLC16A3, SLC16A5, SLC16A6, SLC16A7, SLC17A7, SLC17A9, SLC18B1, SLC19A1, SLC19A2,
SLC1A1, SLC1A4, SLC1A5, SLC20A1, SLC20A2, SLC22A17, SLC22A23, SLC22A31, SLC22A4, SLC22A5, SLC23A2, SLC24A1, SLC25A1, SLC25A10, SLC25A11, SLC25A12, SLC25A13, SLC25A14, SLC25A16, SLC25A19, SLC25A20, SLC25A21, SLC25A22, SLC25A23, SLC25A24,
SLC25A25, SLC25A28, SLC25A29, SLC25A32, SLC25A33, SLC25A35, SLC25A36, SLC25A37, SLC25A39, SLC25A4, SLC25A40, SLC25A42, SLC25A43, SLC25A45, SLC25A46, SLC25A48, SLC25A5, SLC25A5-AS1, SLC25A51, SLC26A11, SLC26A5, SLC26A6, SLC27A2, SLC27A3, SLC27A4,
SLC27A5, SLC27A6, SLC29A1, SLC29A2, SLC2A1, SLC2A1-DT, SLC2A13, SLC2A4, SLC2A4RG, SLC2A8, SLC30A1, SLC30A2, SLC30A3, SLC30A4, SLC30A5, SLC30A7, SLC31A1, SLC31A2, SLC33A2, SLC35A1, SLC35A3, SLC35A4, SLC35B1, SLC35B2, SLC35B3,
SLC35B4, SLC35C1, SLC35D1, SLC35E1, SLC35E2B, SLC35E4, SLC35F2, SLC35F6, SLC35G1, SLC35H1, SLC36A1, SLC36A4, SLC37A1, SLC37A2, SLC37A3, SLC37A4, SLC38A10, SLC38A12, SLC38A2, SLC38A2-AS1, SLC38A3, SLC38A4-AS1, SLC38A7, SLC38A8, SLC38A9,
SLC39A1, SLC39A10, SLC39A11, SLC39A13, SLC39A13-AS1, SLC39A14, SLC39A2, SLC39A3, SLC39A4, SLC39A6, SLC39A7, SLC39A8, SLC39A9, SLC3A2, SLC41A1, SLC41A2, SLC41A3, SLC41A3-AS1, SLC43A1, SLC43A2, SLC43A3, SLC44A2, SLC44A3, SLC44A3-AS1, SLC45A4,
SLC46A1, SLC46A3, SLC47A1, SLC47A1P1, SLC48A1, SLC49A3, SLC49A4, SLC4A1, SLC4A11, SLC4A1AP, SLC4A2, SLC4A3, SLC4A4, SLC4A7, SLC4A8, SLC4A8-AS1, SLC4A9, SLC50A1, SLC52A2, SLC52A3, SLC5A3, SLC5A4-AS1, SLC5A6, SLC60A1, SLC60A2-DT,
SLC61A1, SLC66A1, SLC66A2, SLC66A3, SLC67A1, SLC67A1-AS, SLC67A2, SLC68A1, SLC6A17, SLC6A6, SLC6A8, SLC6A9, SLC71A2, SLC71A3P, SLC75A1, SLC7A2, SLC7A5, SLC7A5P1, SLC7A6, SLC7A6OS, SLC7A7, SLC7A8, SLC9A1, SLC9A2, SLC9A3-OT1,
SLC9A5, SLC9A6, SLC9A7, SLC9B1, SLC9B2, SLC9D1, SLCO3A1, SLCO4A1, SLCO5A1, SLF2, SLPI, SLTM, SLU7, SLX4, SLX9, SMAD1, SMAD3, SMAD4, SMAD5, SMAD6, SMAD7, SMAD9, SMAGP, SMAP1, SMAP2,
SMARCA2, SMARCA4, SMARCA5, SMARCAD1, SMARCAD1-DT, SMARCAL1, SMARCC2, SMARCD1, SMARCD2, SMARCD3, SMARCE1, SMC1A, SMC2, SMC3, SMC4, SMC5, SMC6, SMCHD1, SMCO4, SMCR8, SMDT1, SMG1, SMG1P1, SMG1P3, SMG1P5,
SMG5, SMG6, SMG7, SMG7-AS1, SMG9, SMIM10L2A, SMIM12, SMIM13, SMIM14, SMIM14-DT, SMIM15, SMIM19, SMIM2-AS1, SMIM20, SMIM29, SMIM7, SMKR1, SMNDC1, SMOX, SMPD1, SMPD2, SMPD4, SMPD4BP, SMPDL3B, SMTN,
SMTNL2, SMUG1, SMURF2, SMYD2, SMYD3, SMYD4, SNAI1, SNAI2, SNAI3, SNAI3-AS1, SNAP23, SNAP25, SNAP25-AS1, SNAP47, SNAPC1, SNAPC3, SNAPC4, SNAPC5, SNAPIN, SNCA, SNCAIP, SNCG, SND1, SNED1, SNF8,
SNHG1, SNHG10, SNHG11, SNHG15, SNHG16, SNHG17, SNHG19, SNHG20, SNHG25, SNHG28, SNHG29, SNHG4, SNHG5, SNHG7, SNHG8, SNN, SNORA14B, SNORA17A, SNORA24, SNORA26, SNORA48, SNORA50C, SNORA57, SNORA71D, SNORA71E,
SNORA78, SNORD104, SNORD114-22, SNORD12C, SNORD13P3, SNORD25, SNORD26, SNORD54, SNORD58A, SNORD58B, SNORD60, SNORD95, SNPH, SNRK, SNRNP200, SNRNP27, SNRNP35, SNRNP40, SNRNP48, SNRNP70, SNRPA, SNRPA1, SNRPA1-DT, SNRPB, SNRPB2,
SNRPD1, SNRPD2, SNRPD3, SNRPE, SNTB1, SNTG2, SNUPN, SNX1, SNX10, SNX11, SNX12, SNX13, SNX14, SNX15, SNX16, SNX18, SNX19, SNX2, SNX21, SNX24, SNX25, SNX29, SNX30-DT, SNX33, SNX5,
SNX7, SNX8, SNX9, SOAT1, SOBP, SOCS1, SOCS2, SOCS2-AS1, SOCS3, SOCS3-DT, SOCS4, SOCS5, SOCS6, SOCS7, SOD2, SON, SORBS1, SORBS3, SORCS2, SORL1, SORT1, SOS1, SOWAHA, SOWAHC, SOX13,
SOX18, SOX2-OT, SOX6, SP1, SP100, SP140L, SP3, SP4, SP5, SP6, SP7, SPA17, SPACA6, SPACA9, SPAG1, SPAG4, SPAG7, SPAG9, SPAST, SPATA1, SPATA12, SPATA13, SPATA17, SPATA20, SPATA24,
SPATA33, SPATA4, SPATA6, SPATC1, SPATS2L, SPC24, SPCS1, SPCS2, SPCS3, SPDL1, SPECC1, SPECC1-DT, SPECC1L, SPECC1L-ADORA2A, SPEF2, SPEG, SPEN, SPEN-AS1, SPESP1, SPG11, SPG21, SPHK1, SPHK2, SPIDR, SPIN1,
SPIN2B, SPIN3, SPIN4, SPINDOC, SPINK2, SPINT1, SPINT1-AS1, SPIRE1, SPIRE2, SPMIP4, SPNS1, SPNS2, SPNS3, SPOCD1, SPOCK3, SPOP, SPOPL, SPOUT1, SPPL2A, SPPL2B, SPPL3, SPR, SPRED1, SPRED2, SPRED3,
SPRING1, SPRTN, SPRY1, SPRY2, SPRY4, SPRYD4, SPRYD7, SPSB3, SPTB, SPTBN4, SPTBN5, SPTLC1, SPTLC2, SPTY2D1, SQLE, SQLE-DT, SQOR, SQSTM1, SRA1, SRBD1, SRC, SRCAP, SRCIN1, SRD5A1, SRD5A3,
SRD5A3-AS1, SREBF1, SRGAP2B, SRI, SRL, SRM, SRP14, SRP14-DT, SRP68, SRP9, SRPK1, SRPK2, SRPRA, SRPRB, SRR, SRRD, SRRM3, SRRM5, SRRT, SRSF10, SRSF11, SRSF2, SRSF3, SRSF5, SRSF7,
SRSF8, SRSF9, SRXN1, SS18, SS18L1, SS18L2, SSB, SSBP1, SSBP2, SSBP3, SSBP4, SSC4D, SSC5D, SSH2, SSH3, SSR1, SSR4, SSR4P1, SSTR5, SSTR5-AS1, SSU72, SSU72-AS1, SSX2IP, ST13, ST20,
ST20-MTHFS, ST3GAL1, ST3GAL2, ST3GAL3, ST3GAL4, ST3GAL5, ST6GAL1, ST6GALNAC2, ST6GALNAC3, ST6GALNAC4, ST6GALNAC6, ST7-OT4, ST7L, STAG1, STAG1-DT, STAG3, STAG3L5P, STAM, STAM-DT, STAM2, STAMBP, STAP2, STARD10, STARD3, STARD3NL,
STARD4, STARD6, STARD7, STARD8, STARD9, STAT1, STAT2, STAT3, STAT5A, STAT5B, STAT6, STAU1, STC2, STEAP1, STEAP2, STEAP2-AS1, STIM1, STIM1-AS1, STIM2, STIM2-AS1, STIMATE, STIMATE-MUSTN1, STIP1, STK10, STK11,
STK11IP, STK16, STK17A, STK17B, STK24, STK25, STK3, STK32A, STK32C, STK33, STK35, STK36, STK38, STKLD1, STMN1, STMN3, STMND1, STMP1, STN1, STOML1, STOML2, STON1, STON2, STOX1, STOX2,
STPG1, STPG2, STPG3-AS1, STRADA, STRADB, STRBP, STRIP2, STRN, STRN4, STT3A, STT3B, STUB1, STX10, STX11, STX16, STX16-NPEPL1, STX18, STX18-AS1, STX1B, STX3, STX4, STX5-DT, STX8, STXBP1, STXBP2,
STXBP3, STXBP4, STXBP5, STXBP5-AS1, STXBP5L, STYK1, STYX, STYXL1, SUCLG1, SUCLG2-DT, SUCO, SUFU, SUGCT, SUGP1, SUGP2, SUGT1, SUGT1-DT, SUGT1P1, SUGT1P4-STRA6LP, SUGT1P4-STRA6LP-CCDC180, SULT1C2, SULT2B1, SULT6B1, SUMF2, SUMO2,
SUMO3, SUN1, SUN2, SUOX, SUPT20H, SUPT3H, SUPT4H1, SUPT5H, SUPT7L, SUPV3L1, SURF1, SURF2, SURF6, SUSD1, SUSD2, SUSD3, SUSD4, SUSD6, SUV39H2, SUZ12, SVBP, SVIL, SVIL-AS1, SVIP, SVOP,
SWI5, SWSAP1, SWT1, SYBU, SYCE1L, SYCE2, SYCE3, SYCP2, SYDE2, SYF2P2, SYMPK, SYN1, SYN2, SYNCRIP, SYNE1, SYNE2, SYNE4, SYNGAP1, SYNGR1, SYNGR2, SYNGR3, SYNGR4, SYNJ1, SYNJ2, SYNM,
SYNPO, SYNPO2, SYNPO2L, SYNRG, SYP, SYPL1, SYS1, SYS1-DBNDD2, SYT1, SYT12, SYT17, SYT3, SYT5, SYT7, SYTL1, SYTL2, SYTL4, SZRD1, SZT2, TAB1, TAB2, TACC1, TACC2, TACC3, TACO1,
TADA2A, TADA2B, TADA3, TAF10, TAF12, TAF13, TAF1B, TAF1C, TAF1D, TAF3, TAF4, TAF4B, TAF5L, TAF6L, TAF9, TAFA2, TAGAP-AS1, TAGLN, TAGLN2, TALDO1, TAMM41, TANC1, TANGO2, TANGO6, TAOK1,
TAOK2, TAP1, TAPBP, TAPT1, TAPT1-AS1, TARBP2, TARDBP, TARS1, TAS1R1, TAS1R3, TASOR, TASOR2, TAT-AS1, TATDN1, TATDN2, TATDN3, TAX1BP1, TAX1BP1-AS1, TAX1BP3, TBC1D1, TBC1D10B, TBC1D12, TBC1D13, TBC1D14, TBC1D16,
TBC1D19, TBC1D20, TBC1D22A, TBC1D24, TBC1D25, TBC1D2B, TBC1D30, TBC1D31, TBC1D32, TBC1D4, TBC1D5, TBC1D8, TBC1D9, TBC1D9B, TBCB, TBCC, TBCCD1, TBCD, TBCEL, TBK1, TBKBP1, TBL1X, TBL1XR1, TBL2, TBL3,
TBPL1, TBX1, TBX18, TBX21, TBX6, TBXA2R, TBXAS1, TC2N, TCAIM, TCAM1P, TCAP, TCEA1, TCEA2, TCEA3, TCEAL8, TCF12, TCF19, TCF25, TCF3, TCF7, TCF7L1, TCFL5, TCHP, TCIRG1, TCN2,
TCOF1, TCP1, TCP11L1, TCP11L2, TCTA, TCTN1, TCTN3, TDP1, TDP2, TDRD10, TDRD12, TDRD3, TDRD7, TDRKH, TDRKH-AS1, TEAD1, TEAD2, TEAD4, TECPR1, TECPR2, TECR, TEDC1, TEDC2, TEFM, TEKT4P3,
TEKTIP1, TELO2, TEN1-CDK3, TENT4A, TENT4B, TENT5A, TEP1, TEPSIN, TERF2, TERT, TES, TESC, TESK2, TESMIN, TESPA1, TET1, TET2, TET3, TEX10, TEX14, TEX2, TEX261, TEX264, TEX29, TEX30,
TEX38, TEX9, TFAM, TFAP2A, TFAP2C, TFAP2E, TFAP2E-AS1, TFAP4, TFB1M, TFB2M, TFCP2, TFCP2L1, TFDP1, TFDP2, TFEB, TFIP11, TFIP11-DT, TFPT, TFR2, TFRC, TGFA, TGFB1, TGFB1I1, TGFB2, TGFBI,
TGFBR1, TGFBR2, TGFBR3L, TGFBRAP1, TGIF1, TGIF2, TGM2, TGOLN2, TGS1, TH, THAP1, THAP10, THAP12, THAP2, THAP4, THAP5, THAP7, THAP7-AS1, THAP8, THAP9-AS1, THBS1, THBS3, THBS3-AS1, THBS4, THBS4-AS1,
THEM4, THEM6, THNSL1, THOC2, THOC3, THOC5, THOC6, THOC7, THOP1, THRA, THRAP3, THRB, THSD1, THSD4, THTPA, THUMPD2, THUMPD3-AS1, THYN1, TIAM1, TICAM1, TIGAR, TIGD1, TIGD2, TIGD3, TIGD4,
TIGD5, TIGD6, TIGIT, TIMCC, TIMM10B, TIMM13, TIMM17B, TIMM21, TIMM23, TIMM23B, TIMM44, TIMM50, TIMM8A, TIMMDC1, TIMP1, TIMP2, TIMP4, TINAGL1, TINCR, TINF2, TIPARP, TIPE1, TIPIN, TIRAP, TIRAP-AS1,
TJAP1, TJP1, TJP2, TJP3, TK2, TKFC, TKT, TLCD1, TLCD2, TLCD3A, TLCD5, TLE1, TLE1-DT, TLE2, TLE3, TLE5, TLE6, TLK2, TLL1, TLL2, TLN1, TLN2, TLNRD1, TLR1, TLR5,
TLR6, TM2D1, TM2D2, TM2D3, TM4SF19, TM4SF19-AS1, TM7SF2, TM7SF3, TM9SF1, TM9SF3, TMA16, TMA7, TMA7B, TMBIM1, TMBIM4, TMBIM6, TMC4, TMC5, TMC6, TMC7, TMC8, TMCC1, TMCC1-DT, TMCC2, TMCC3,
TMCO4, TMCO6, TMED1, TMED2, TMED4, TMED7, TMED7-TICAM2, TMED9, TMEM106B, TMEM106C, TMEM107, TMEM109, TMEM109-DT, TMEM11, TMEM116, TMEM117, TMEM120B, TMEM121, TMEM123, TMEM123-DT, TMEM126A, TMEM127, TMEM128, TMEM130, TMEM131,
TMEM131L, TMEM132A, TMEM132B, TMEM134, TMEM135, TMEM138, TMEM143, TMEM144, TMEM145, TMEM147, TMEM147-AS1, TMEM14A, TMEM14B, TMEM14B-DT, TMEM14C, TMEM150A, TMEM150C, TMEM151A, TMEM151B, TMEM161A, TMEM161B, TMEM161B-DT, TMEM164, TMEM165, TMEM167B,
TMEM167B-DT, TMEM169, TMEM170A, TMEM170B, TMEM171, TMEM177, TMEM18, TMEM18-DT, TMEM181, TMEM182, TMEM183A, TMEM184A, TMEM184B, TMEM185B, TMEM186, TMEM187, TMEM190, TMEM191A, TMEM198, TMEM198B, TMEM200A, TMEM200B, TMEM205, TMEM209, TMEM214,
TMEM216, TMEM217, TMEM219, TMEM221, TMEM222, TMEM229B, TMEM230, TMEM231, TMEM232, TMEM234, TMEM237, TMEM242, TMEM243, TMEM248, TMEM25, TMEM253, TMEM254, TMEM255B, TMEM256, TMEM258, TMEM259, TMEM260, TMEM263, TMEM263-DT, TMEM266,
TMEM267, TMEM268, TMEM272, TMEM30A-DT, TMEM33, TMEM35B, TMEM37, TMEM38A, TMEM38B, TMEM39A, TMEM39B, TMEM40, TMEM41A, TMEM42, TMEM43, TMEM44, TMEM45A, TMEM50B, TMEM51, TMEM52, TMEM53, TMEM54, TMEM60, TMEM61, TMEM62,
TMEM63A, TMEM63B, TMEM63C, TMEM64, TMEM65, TMEM67, TMEM68, TMEM69, TMEM70, TMEM74B, TMEM79, TMEM86A, TMEM87B, TMEM8B, TMEM91, TMEM94, TMEM98, TMEM9B, TMF1, TMOD1, TMOD4, TMPO, TMPO-AS1, TMPOP2, TMPPE,
TMSB10, TMSB4X, TMSB4XP4, TMT1B, TMTC1, TMTC2, TMTC4, TMUB1, TMX1, TMX3, TMX4, TNC, TNFAIP2, TNFAIP8, TNFRSF10A, TNFRSF10A-DT, TNFRSF10C, TNFRSF11A, TNFRSF12A, TNFRSF18, TNFRSF19, TNFRSF1A, TNFSF12, TNFSF12-TNFSF13, TNIK,
TNIP1, TNIP2, TNK2, TNKS2-DT, TNNC2, TNNT1, TNPO2, TNRC18, TNRC6A, TNRC6C, TNRC6C-AS1, TNS1, TNS2, TNS2-AS1, TNS3, TNS4, TNXB, TOB1, TOB1-AS1, TOB2, TOE1, TOLLIP, TOLLIP-DT, TOM1L1, TOM1L2,
TOMM20L, TOMM22, TOMM34, TOMM5, TOMM6, TOMM7, TONSL, TOP1, TOP1MT, TOP2A, TOP2B, TOP3A, TOP3B, TOP6BL, TOR1AIP1, TOR1B, TOX, TOX-DT, TP53BP1, TP53I11, TP53I13, TP53INP2, TP53TG5, TP73, TPBG,
TPCN1, TPCN2, TPD52, TPD52L1, TPD52L2, TPGS1, TPGS2, TPI1, TPM1, TPM2, TPM3, TPM4, TPPP, TPR, TPRA1, TPRG1L, TPRN, TPSG1, TPSP2, TPST1, TPST2, TPT1, TRA2B, TRABD, TRABD-AS1,
TRABD2B, TRADD, TRAF1, TRAF2, TRAF3, TRAF3IP2-AS1, TRAF4, TRAF5, TRAF6, TRAF7, TRAK1, TRAK2, TRAM1, TRAM2, TRAM2-AS1, TRAP1, TRAPPC1, TRAPPC10, TRAPPC11, TRAPPC12, TRAPPC14, TRAPPC2, TRAPPC2B, TRAPPC2L, TRAPPC3,
TRAPPC5, TRAPPC6A, TRAPPC9, TRBV30, TRCR1, TRDMT1, TREH, TRERF1, TREX1, TRG-AS1, TRGV1, TRGV3, TRGV7, TRIAP1, TRIB1, TRIB2, TRIB3, TRIM11, TRIM13, TRIM2, TRIM24, TRIM28, TRIM29, TRIM3, TRIM32,
TRIM33, TRIM35, TRIM36, TRIM37, TRIM39, TRIM4, TRIM41, TRIM44, TRIM45, TRIM46, TRIM47, TRIM52, TRIM6, TRIM6-TRIM34, TRIM62, TRIM65, TRIM68, TRIM7, TRIM72, TRIM8, TRIM9, TRIO, TRIOBP, TRIP10, TRIP11,
TRIP12, TRIP13, TRIP4, TRIP6, TRIQK, TRIR, TRMT1, TRMT10A, TRMT10B, TRMT10C, TRMT11, TRMT112, TRMT1L, TRMT2A, TRMT2B, TRMT6, TRMT61A, TRMT61B, TRMU, TRNAU1AP, TRNP1, TRNT1, TRPC1, TRPC3, TRPC4AP,
TRPM1, TRPM2, TRPM4, TRPM6, TRPM7, TRPT1, TRPV2, TRPV3, TRPV6, TRUB2, TSACC, TSC1, TSC2, TSC22D1, TSC22D1-AS1, TSC22D2, TSC22D3, TSC22D4, TSEN15, TSEN34, TSEN54, TSFM, TSG101, TSGA10, TSHR,
TSHZ1, TSKU, TSKU-AS1, TSLIG1, TSLIG2, TSLIG3B, TSLIG3C, TSN, TSNARE1, TSNAX, TSNAX-DISC1, TSNAX-DT, TSNAXIP1, TSPAN18, TSPAN2, TSPAN3, TSPAN31, TSPAN4, TSPAN5, TSPAN6, TSPAN7, TSPAN9, TSPEAR, TSPEAR-AS1, TSPO,
TSPYL2, TSR1, TSR3, TSSC4, TSSK3, TST, TSTD1, TSTD2, TSTD3, TTBK2, TTC1, TTC13, TTC14, TTC14-DT, TTC16, TTC19, TTC21A, TTC21B, TTC23, TTC23L, TTC23L-AS1, TTC27, TTC28-AS1, TTC31, TTC33,
TTC34, TTC36-AS1, TTC38, TTC39A, TTC39A-AS1, TTC39B, TTC39C, TTC41P, TTC7A, TTC8, TTC9, TTC9-DT, TTC9C, TTF2, TTK, TTL, TTLL1, TTLL12, TTLL13, TTLL3, TTLL4, TTLL6, TTLL7, TTPAL, TTYH1,
TTYH2, TTYH3, TUBA1A, TUBA1B, TUBA1C, TUBA3FP, TUBA4A, TUBA4B, TUBB, TUBB2A, TUBB3, TUBB4A, TUBB4B, TUBB8, TUBD1, TUBE1, TUBG1, TUBG2, TUBGCP2, TUBGCP3, TUBGCP4, TUBGCP5, TUBGCP6, TUFM, TUFT1,
TULP3, TULP4, TUT1, TUT4, TUT7, TVP23C, TVP23C-CDRT4, TWF1, TWF2, TWF2-DT, TWIST1, TWNK, TWSG1, TWSG1-DT, TXLNA, TXN2, TXNDC11, TXNDC12, TXNDC17, TXNDC5, TXNL1, TXNL4A, TXNRD1, TXNRD2, TYK2,
TYMP, TYRO3, TYW1B, TYW3, TYW5, TZMP1, U2AF1L4, U2AF2, U2SURP, U2SURP-AS1, U47924.1, U47924.2, UAP1L1, UBA3, UBA6-DT, UBAC1, UBAC2, UBALD1, UBALD2, UBAP1, UBAP2, UBAP2L, UBASH3B, UBB, UBC,
UBE2A, UBE2B, UBE2C, UBE2D2, UBE2D3, UBE2D4, UBE2E1, UBE2F, UBE2F-SCLY, UBE2G2, UBE2H, UBE2I, UBE2J2, UBE2L5, UBE2N, UBE2Q2P1, UBE2R2, UBE2S, UBE2T, UBE2V2, UBE3A, UBE3B, UBE3C, UBE3D, UBE4A,
UBE4B, UBFD1, UBIAD1, UBL4A, UBL5, UBL7, UBL7-DT, UBN1, UBOX5, UBP1, UBQLN4, UBR2, UBR4, UBTF, UBXN1, UBXN11, UBXN2A, UBXN2B, UBXN4, UBXN6, UCHL3, UCHL5, UCK1, UCKL1, UCN2,
UCP2, UFD1-AS1, UFL1, UFM1, UFSP1, UFSP2, UGCG, UGDH, UGDH-AS1, UGGT1, UGP2, UGT8, UHMK1, UHRF1, UHRF2, ULBP1, ULK1, ULK3, UMODL1-AS1, UMPS, UNC119, UNC13B, UNC13D, UNC45A, UNC50,
UNC5A, UNC79, UNC80, UNC93B1, UNK, UNKL, UNKL-AS1, UPF1, UPF2, UPF3A, UPF3B, UPK3B, UPP1, UPRT, UQCC4, UQCC5, UQCC6, UQCR11, UQCRFS1-DT, UQCRH, UQCRQ, URB1, URB2, URGCP, URGCP-MRPS24,
URI1, UROD, UROS, USB1, USE1, USF1, USF2, USF3, USH1C, USH1G, USP1, USP10, USP12, USP15, USP19, USP2-AS1, USP20, USP21, USP22, USP24, USP25, USP28, USP3, USP3-AS1, USP30,
USP31, USP32, USP33, USP35, USP36, USP37, USP38, USP38-DT, USP39, USP4, USP40, USP42, USP45, USP46, USP46-DT, USP47, USP48, USP53, USP54, USP6NL, USP6NL-AS1, USP7, USP8, USP9X, USPL1,
UTP11, UTP14A, UTP18, UTP3, UTP4, UTRN, UTS2B, UVRAG, UVSSA, UXS1, UXT-AS1, VAMP1, VAMP2, VAMP3, VAMP4, VAMP7, VAMP8, VANGL1, VAPA, VARS1, VARS2, VASH1, VASN, VASP, VAT1,
VAV1, VAV2, VAX2, VCF2, VCL, VCP, VCPKMT, VDAC2, VDAC3, VDR, VEGFA, VEGFB, VEZF1, VEZT, VGF, VGLL3, VGLL4, VHL, VHRT, VIM, VIM-AS1, VIPR1, VIRMA, VIRMA-DT, VKORC1,
VKORC1L1, VMA12, VMA21, VMA22, VMP1, VOPP1, VPS11, VPS13A, VPS13B, VPS13B-DT, VPS13C, VPS13D, VPS16, VPS25, VPS26A, VPS26B, VPS26C, VPS28, VPS33A, VPS33B, VPS33B-DT, VPS35L, VPS36, VPS37B, VPS37C,
VPS37D, VPS4A, VPS4B, VPS50, VPS51, VPS53, VPS54, VPS72, VPS8, VPS9D1, VPS9D1-AS1, VRK2, VSIG10, VSIG10L, VSIR, VSNL1, VTA1, VTI1B, VTN, VWA1, VWA5B2, VWA7, VWA8, VWA8-AS1, VWDE,
WAC, WARS1, WARS2, WARS2-AS1, WAS, WASF1, WASF2, WASF3, WASH3P, WASHC2A, WASHC3, WASHC4, WASHC5, WBP1, WBP2, WBP4, WDCP, WDFY1, WDFY2, WDFY3, WDFY3-AS2, WDFY4, WDHD1, WDPCP, WDR1,
WDR11, WDR11-DT, WDR12, WDR18, WDR19, WDR24, WDR25, WDR26, WDR27, WDR3, WDR31, WDR33, WDR35, WDR35-DT, WDR36, WDR38, WDR41, WDR43, WDR45, WDR45B, WDR5, WDR53, WDR54, WDR55, WDR59,
WDR6, WDR62, WDR70, WDR73, WDR74, WDR76, WDR77, WDR81, WDR82, WDR83, WDR86, WDR90, WDR91, WDR97, WDSUB1, WDTC1, WEE1, WEE2-AS1, WFDC3, WHR1, WIF1, WIPI1, WIPI2, WIZ, WLS,
WNK2, WNT1, WNT10A, WNT11, WNT16, WNT2B, WNT3A, WNT4, WNT5B, WNT6, WNT7A, WNT7B, WNT8A, WNT9A, WRAP73, WSB2, WTAP, WTIP, WWC1, WWC3, WWOX, WWP1, WWP2, WWTR1, XBP1,
XK, XKR9, XKRX, XNDC1N, XPA, XPNPEP1, XPNPEP3, XPO1, XPO5, XPO6, XPO7, XPOTP1, XPR1, XRCC2, XRCC3, XRCC5, XRN2, XRRA1, XTBD1, XXYLT1, XYLT2, YAF2, YAP1, YAP1-DT, YARS1,
YBEY, YBX1, YBX2, YBX3, YDJC, YEATS4, YES1, YIF1A, YIF1B, YIPF4, YIPF7, YJU2, YJU2B, YKT6, YME1L1, YOD1, YPEL5, YRDC, YTHDC1, YTHDF1, YTHDF2, YTHDF3, YWHAE, YWHAG, YWHAH,
YWHAQ, YWHAZ, YY1, YY1AP1, Y_RNA, Z93241.1, Z93930.2, Z95114.4, Z97653.1, Z98752.4, Z99572.1, ZAP70, ZAR1L, ZBBX, ZBED1, ZBED3, ZBED3-AS1, ZBED4, ZBED5, ZBED5-AS1, ZBED6, ZBED8, ZBED8L, ZBTB1, ZBTB10,
ZBTB11-AS1, ZBTB12, ZBTB14, ZBTB17, ZBTB18, ZBTB2, ZBTB20, ZBTB21, ZBTB22, ZBTB25, ZBTB3, ZBTB33, ZBTB34, ZBTB35, ZBTB37, ZBTB38, ZBTB39, ZBTB4, ZBTB41, ZBTB42, ZBTB46, ZBTB47, ZBTB7A, ZBTB7B, ZBTB7C,
ZBTB9, ZC2HC1A, ZC2HC1C, ZC3H10, ZC3H12A, ZC3H12C, ZC3H14, ZC3H15, ZC3H18, ZC3H3, ZC3H4, ZC3H6, ZC3H7B, ZC4H2, ZCCHC12, ZCCHC14, ZCCHC2, ZCCHC24, ZCCHC4, ZCCHC7, ZCCHC9, ZCWPW1, ZCWPW2, ZDHHC1, ZDHHC12,
ZDHHC13, ZDHHC16, ZDHHC17, ZDHHC18, ZDHHC2, ZDHHC20, ZDHHC21, ZDHHC23, ZDHHC24, ZDHHC3, ZDHHC4, ZDHHC5, ZDHHC8, ZDHHC8BP, ZDHHC9, ZEB1, ZEB1-AS1, ZER1, ZFAND1, ZFAND2A, ZFAND2A-DT, ZFAND2B, ZFAND3, ZFAND3-DT, ZFAND4,
ZFAND5, ZFAND6, ZFAS1, ZFAT, ZFC3H1, ZFHX2, ZFHX3, ZFHX3-AS1, ZFP1, ZFP14, ZFP30, ZFP36, ZFP36L1, ZFP36L2, ZFP37, ZFP62, ZFP90, ZFR, ZFTRAF1, ZFX, ZFX-AS1, ZFYVE16, ZFYVE19, ZFYVE21, ZFYVE26,
ZFYVE28, ZFYVE9, ZGPAT, ZHX1, ZHX1-C8orf76, ZHX2, ZHX3, ZIC2, ZKSCAN1, ZKSCAN2, ZKSCAN2-DT, ZKSCAN3, ZKSCAN5, ZKSCAN8, ZMAT1, ZMAT3, ZMIZ1-AS1, ZMIZ2, ZMPSTE24, ZMYM1, ZMYM2, ZMYM3, ZMYM4, ZMYND11, ZMYND12,
ZMYND15, ZMYND19, ZNF101, ZNF106, ZNF112, ZNF114, ZNF121, ZNF133, ZNF134, ZNF136, ZNF142, ZNF143, ZNF143-AS1, ZNF146, ZNF148, ZNF16, ZNF169, ZNF174, ZNF18, ZNF180, ZNF181, ZNF185, ZNF19, ZNF195, ZNF200,
ZNF205, ZNF211, ZNF212, ZNF213, ZNF213-AS1, ZNF215, ZNF217, ZNF219, ZNF22-AS1, ZNF221, ZNF23, ZNF232, ZNF232-AS1, ZNF236, ZNF236-DT, ZNF239, ZNF248, ZNF25-DT, ZNF250, ZNF252P, ZNF252P-AS1, ZNF263, ZNF264, ZNF267, ZNF268,
ZNF271P, ZNF276, ZNF277, ZNF28, ZNF280B, ZNF280D, ZNF283, ZNF286A, ZNF3, ZNF302, ZNF316, ZNF319, ZNF32, ZNF321P, ZNF326, ZNF333, ZNF337-AS1, ZNF33A, ZNF34, ZNF341, ZNF341-AS1, ZNF343, ZNF35, ZNF350, ZNF354A,
ZNF354B, ZNF358, ZNF362, ZNF365, ZNF383, ZNF385A, ZNF395, ZNF397, ZNF398, ZNF407-AS1, ZNF408, ZNF41, ZNF410, ZNF414, ZNF423, ZNF425, ZNF428, ZNF436, ZNF436-AS1, ZNF438, ZNF441, ZNF445, ZNF446, ZNF449, ZNF45,
ZNF451, ZNF460, ZNF467, ZNF468, ZNF469, ZNF48, ZNF484, ZNF487, ZNF488, ZNF491, ZNF496, ZNF497, ZNF500, ZNF503, ZNF503-AS2, ZNF507, ZNF511, ZNF511-PRAP1, ZNF512B, ZNF513, ZNF516, ZNF516-AS1, ZNF516-DT, ZNF517, ZNF518A,
ZNF518B, ZNF521, ZNF524, ZNF526, ZNF530, ZNF536, ZNF543, ZNF544, ZNF547, ZNF552, ZNF554, ZNF555, ZNF558, ZNF559, ZNF559-ZNF177, ZNF561, ZNF561-AS1, ZNF562, ZNF564, ZNF565, ZNF56P, ZNF57, ZNF575, ZNF576, ZNF579,
ZNF580, ZNF581, ZNF584, ZNF585B, ZNF589, ZNF592, ZNF593, ZNF594, ZNF594-DT, ZNF596, ZNF598, ZNF599, ZNF607, ZNF609, ZNF615, ZNF618, ZNF620, ZNF623, ZNF628, ZNF638, ZNF641, ZNF644, ZNF646, ZNF649, ZNF653,
ZNF654, ZNF655, ZNF664, ZNF668, ZNF670, ZNF670-ZNF695, ZNF672, ZNF684, ZNF687-AS1, ZNF688, ZNF689, ZNF692, ZNF695, ZNF696, ZNF697, ZNF7, ZNF703, ZNF704, ZNF706, ZNF710, ZNF710-AS1, ZNF713, ZNF721, ZNF746, ZNF747-DT,
ZNF75D, ZNF76, ZNF77, ZNF770, ZNF771, ZNF775, ZNF778-DT, ZNF780A, ZNF780B, ZNF782, ZNF783, ZNF786, ZNF787, ZNF79, ZNF792, ZNF800, ZNF805, ZNF808, ZNF821, ZNF83, ZNF837, ZNF839, ZNF84, ZNF84-DT, ZNF852,
ZNF860, ZNF862, ZNF892, ZNF92, ZNFX1, ZNHIT1, ZNHIT2, ZNHIT3, ZNRD2, ZNRF1, ZNRF3, ZP3, ZRANB3, ZSCAN16-AS1, ZSCAN2, ZSCAN20, ZSCAN21, ZSCAN22, ZSCAN25, ZSCAN26, ZSCAN29, ZSCAN30, ZSCAN31, ZSCAN32, ZSWIM3,
ZSWIM4, ZSWIM5, ZSWIM6, ZSWIM7, ZSWIM9, ZXDC, ZYX, ZZZ3
